Gene list: negative regulation of endopeptidase activity
Species: Homo sapiens
Database: Harmonizome dataset GO Biological Process Annotations 2015
Description: Any process that decreases the frequency, rate or extent of endopeptidase activity, the endohydrolysis of peptide bonds within proteins. (Gene Ontology, GO_0010951)
Link: http://amigo.geneontology.org/amigo/term/GO:0010951
Set type: biological process

Genes (211):
PICALM, PCSK1N, WFDC3, CRIM1, CSNK2A1, SERPING1, FURIN, BIRC3, NOL3, TIMP2, SPINK9, TFAP2B, AMBP, SIAH2, MAP2K5, CRYAB, MDM2, SERPINB6, RNF34, ARRB1, INTS1, BIRC8, SERPINF1, COL28A1, CST3,
CD44, POR, SPINK6, ANOS1, CAST, ITIH1, ARRB2, SPINK2, SERPINB1, GPI, CSTL1, SERPINE3, SERPINB10, HGF, USP47, HRG, WFIKKN2, ITIH2, TNFAIP8, CST6, IGBP1, TRIAP1, CST4, SPINK14, RECK,
ITIH6, MT3, SPP2, CARD16, SERPINH1, WFDC1, TIMP1, SERPINA3, KLF4, PEBP1, SERPINE2, SERPINB13, TNFSF14, USP14, AHSG, SPINK5, WFDC8, FETUB, SH3RF1, SERPINB8, CSTA, SERPINA11, NLE1, IFI16, SERPINI1,
MRTFA, TIMP4, UCHL5, CST9, WNT9A, LXN, IFI6, TIMP3, SERPIND1, ITIH3, C5, BCL2L12, SERPINB12, PCID2, SERPINA1, VTN, BST2, CD27, PARK7, SPINK13, SERPINA7, SERPINA4, PAX2, NLRC4, TFPI2,
IL6, SERPINA5, FNIP1, PRDX3, PI3, WFIKKN1, OPRPN, SERPINA6, SPINT2, PRDX5, SPINK4, THBS1, LCN1, WFDC5, CARD17P, SERPINF2, WFDC10A, CST7, DPEP1, DDX3X, WFDC2, SPINK7, KNG1, PSMF1, PROS1,
SPINK1, XIAP, RPS6KA3, SERPINC1, VIL1, CST5, SNCA, SFRP2, A2M, PLAUR, CARD18, CST9L, APLP2, SORL1, FABP1, CST11, NAIP, GPX1, CST8, SPOCK1, BIRC7, SPINT4, COL7A1, COL6A3, SERPINB7,
AQP1, CR1, RPS6KA1, SLPI, IL24, HMSD, LAMTOR5, SERPINB2, WFDC13, AKT1, AGT, SERPINB9, SRC, SPINT1, DHCR24, SPOCK3, SPINT3, ITIH5, DNAJB6, ITIH4, VEGFA, TFPI, PAK2, APP, CD109,
CRB2, BIRC6, WFDC12, LEF1, BIRC2, SFN, COL4A3, CPAMD8, BIRC5, CDKN2D, MICAL1, SERPINB3, NGF, MMP9, SERPINB5, SERPINA10, PTTG1, HERPUD1, RFFL, RAG1, CST1, SERPINI2, RENBP, SERPINA12, SERPINB4,
SPINK8, SERPINE1, GAS6, AVP, RAF1, PAPLN, SERPINA9, CSTB, CST2, SERPINB11, C3
